# RXR and RAR heterodimerization with other nuclear receptor

Organism: Homo sapiens
Source: Harmonizome dataset PID Pathways
Set type: pathway
Association: protein-pathway associations from curated pathways
Measurement: association by literature curation

Genes (21):
NR1H4, NR4A1, TGFB1, FAM120B, TNF, RXRG, PPARA, VDR, BCL2, NCOR2, MED1, PPARG, ABCA1, PPARD, THRA, RXRA, NCOA1, RPS6KB1, THRB, NR1H3, NR1H2

Link: http://public.ndexbio.org/#/network/6ce0a11e-6195-11e5-8ac5-06603eb7f303
